# Cerebro-oculo-facio-skeletal syndrome

Organism: Homo sapiens
Source: Enrichr library Rare Diseases AutoRIF ARCHS4 Predictions
Set type: genes associated with a disease
Resource: https://amp.pharm.mssm.edu/geneshot/

Genes (200):
PCNX3, U2AF2, PLXNB2, LAMB2, CIC, ZNF865, FASTK, GTF3C1, TRAF7, ACTN4, DHX34, VARS1, LASP1, TMEM63B, ATN1, USP5, INPPL1, TAF6, ZDHHC8, HNRNPUL1, SYDE1, SLC4A2, LONP1, KLC2, GAS2L1,
NCLN, BSG, PNPLA6, MGAT4B, DAPK3, CUEDC1, RHBDF1, SEC61A1, RAI1, SBF1, EEF2, KHSRP, TFE3, NDST1, GPC1, TAOK2, RNF40, KLHL17, SCAF1, PPP1R14B, RNF187, ANKRD52, TMEM184B, UPF1, MOGS,
GSK3A, GANAB, MBD3, AP1S1, CD151, HDLBP, RAB1B, REXO1, LRRC59, CHPF2, FBXL19, BCL9L, PTPA, PRKCSH, BTBD2, LMNA, MLLT1, CDC42BPB, SCRIB, TMEM129, ZNF777, B4GALT2, MAN1B1, ZNF768, EXOC7,
INTS1, PDLIM7, FGFRL1, EPN1, CLPTM1, SENP3, SCAMP4, NEURL4, NACC1, CSNK1G2, MAZ, STRN4, PXN, NCOR2, ZC3H7B, UBA1, PLOD3, MAP2K2, PHRF1, NDOR1, ANAPC2, KLF16, ERF, PRR12, CHPF,
NOC2L, TMEM259, ACTN1, ATG9A, FAAP100, ZNF598, SCYL1, NELFB, POFUT2, TNFRSF12A, SLC12A4, SELENON, SGTA, LMF2, FKBP10, MED15, RAB11FIP5, RHOT2, PKN1, CTB-50L17.10, BAG6, CDC42EP1, ZYX, ABL1, WIZ,
PTBP1, POLRMT, IRAK1, GIPC1, ZSWIM8, ADAM15, CEP170B, STUB1, HGS, SMG5, CNOT12, AKT1S1, CHERP, FLII, RAVER1, SLC27A4, LRFN4, HSF1, CNOT3, SYMPK, LZTS2, MYBBP1A, ZNF205, CDK16, EIF4G1,
CIZ1, HMGXB3, DCAF15, TMEM250, NCKAP5L, LRRC45, SLC25A1, MXRA8, PLXNA1, RAB5C, NIBAN2, SH3BP5L, SHC1, IRF2BP1, SLC2A4RG, PIEZO1, DVL1, DDX54, LMNB2, PIK3R2, PTPN23, MYO1C, CLUH, SORBS3, TBC1D9B,
SLC38A10, TRIM28, RANGAP1, BCAR1, AP3D1, ATAD3A, AKT1, XAB2, ARFGAP1, CDC37, SDF4, SF3A2, SLC39A7, GPAA1, RPS6KA4, CARM1, CENPB, AP2A1, RP11-958N24.1, AP2M1, SLC39A13, CAPNS1, TNRC18, PRRC2A, GNB2
